# cytokine production involved in immune response (GO:0002367)

Organism: Homo sapiens
Source: miEAA, GO Annotations indirect mature

microRNAs (15):
- hsa-miR-204-3p
- hsa-miR-3192-5p
- hsa-miR-3692-3p
- hsa-miR-3925-3p
- hsa-miR-421
- hsa-miR-4314
- hsa-miR-4646-5p
- hsa-miR-505-3p
- hsa-miR-619-5p
- hsa-miR-627-3p
- hsa-miR-6506-5p
- hsa-miR-676-5p
- hsa-miR-6832-3p
- hsa-miR-7159-5p
- hsa-miR-766-3p
